# peptidyl-threonine dephosphorylation

Organism: Rattus norvegicus
Source: Gene Ontology annotations
Aspect: biological process
Evidence codes: IDA direct assay; ISS sequence or structural similarity

The removal of phosphoric residues from peptidyl-O-phospho-L-threonine to form peptidyl-threonine.

Genes annotated directly (4):
- Dusp1 (dual specificity phosphatase 1): involved in, ISS
- Dusp18 (dual specificity phosphatase 18): involved in, ISS
- Dusp5 (dual specificity phosphatase 5): involved in, ISS
- Pdp2 (pyruvate dehydrogenase phosphatase catalytic subunit 2): involved in, IDA (has input UniProtKB:Q13131) PMID:20801214

Identifier: GO:0035970
Parent terms: is a protein dephosphorylation
